Organism: Drosophila melanogaster
Source: GTRD 18.06
Method: at least one ChIP-seq meta-cluster of the factor in the promoter, -1000 to +100 bp from the transcription start site

Bound genes (21):
BuGZ, CG10947, CG14100, CG14406, CG34054, CG3556, CG43066, CG43658, CG6040, CG6345, eIF2beta, fax, goe, Gycbeta100B, lncRNA:CR31840, LSm7, nxf4, Obp99b, PsGEF, Serinc, unc-5

Factor: CG14965 (uncharacterized protein)
